microRNA set: Pcnp
Species: Mus musculus
Database: miEAA, NPInter precursor

microRNAs (3):
mmu-mir-132, mmu-mir-212, mmu-mir-200b
